virus maturation
Xenopus tropicalis, Gene Ontology annotations

The refolding and structural rearrangements of virion parts to transition from the intermediate virion to the more mature virion. Maturation usually involves proteolysis events and changes in the folding of the virion proteins. Can occur inside the host cell or after release.

Identifier: GO:0019075
Synonyms: viral maturation
Parent terms: is a viral process; part of viral life cycle
Aspect: biological process
Evidence codes: IBA biological aspect of ancestor

Genes annotated directly (1):
- mvb12a (multivesicular body subunit 12A): involved in, IBA
